Gene list: Abnormal Long Bone Epiphyseal Plate Proliferative Zone MP:0003662
Species: Mus musculus
Database: Enrichr library MGI Mammalian Phenotype Level 4 2024
Set type: genes associated with a phenotype
Resource: http://www.informatics.jax.org/

Genes (62):
Acp5 Adamts10 Adamtsl2 Cant1 Cav1 Chad Cilk1 Col10a1 Col11a1 Col27a1 Col2a1 Comp Creb3l2 Csf1r Csgalnact1 Evc Evc2 Ext1 Fgf18 Fgfr2 Fgfr3 Flnb Fos Galns Ghr
Gpc6 Hspg2 Igf1 Ihh Irs1 Kl Lep Ltbp3 Matn3 Mgp Mmp14 Nfix Nppc Npr2 Npr3 Opa3 Papss2 Ggt1 Phex Poc1a Prkar1a Pth1r Pthlh Ror2 Runx2
Scube2 Slc10a7 Slc35a3 Slc35d1 Smarcal1 Socs2 Thra Thrb Tle4 Tnfsf11 Tshr Twsg1
